# cellular response to transforming growth factor beta stimulus

Organism: Bos taurus
Source: Gene Ontology annotations
Aspect: biological process
Evidence codes: IDA direct assay; IEA electronic annotation; ISS sequence or structural similarity

Any process that results in a change in state or activity of a cell (in terms of movement, secretion, enzyme production, gene expression, etc.) as a result of a transforming growth factor beta stimulus.

Genes annotated directly (5):
- HYAL2 (hyaluronidase 2): involved in, ISS
- MEF2C (myocyte enhancer factor 2C): involved in, ISS
- TGFB1 (transforming growth factor beta 1): involved in, IEA; ISS
- TGFBR1 (transforming growth factor beta receptor 1): involved in, IDA (occurs in chondrocyte) PMID:19494318; IEA
- WNT5A (Wnt family member 5A): involved in, ISS; IEA

Genes annotated directly: involved in, IEA (18):
- NFKBIZ (NFKB inhibitor zeta)
- WNT2 (Wnt family member 2)
- CRKL (CRK like proto-oncogene, adaptor protein)
- ZFP36L2 (ZFP36 ring finger protein like 2)
- PDE3A (phosphodiesterase 3A)
- WWOX (WW domain containing oxidoreductase)
- ANKRD1 (ankyrin repeat domain 1)
- WNT4 (Wnt family member 4)
- PDCD5 (programmed cell death 5)
- WNT10A (Wnt family member 10A)
- A0AAF6ZDH4
- SMAD3 (SMAD family member 3)
- MAP3K7 (mitogen-activated protein kinase kinase kinase 7)
- SOX9 (SRY-box transcription factor 9)
- ACVRL1 (activin A receptor like type 1)
- COL4A2 (collagen type IV alpha 2 chain)
- NR3C1 (nuclear receptor subfamily 3 group C member 1)
- MAPK7 (mitogen-activated protein kinase 7)

Further genes annotated to more specific terms (35):
SMAD4, JUN, SRC, ITGB5, LRRC32, ACVR1, CITED2, NLK, FOXH1, RGCC, WFIKKN2, SMAD5, SIRT1, SMAD1, GDF11, STAT3, TGFBR2, CDKN2B, FSHB, TGFB2, LTBP3, TGFBR3, APPL2, MSTN, ZYX,
ENG, FOS, HPGD, GCNT2, SMAD7, ARRB2, SMAD9, ZFYVE9, SMAD2, CDH5

Identifier: GO:0071560
Synonyms: cellular response to TGF-beta stimulus; cellular response to TGFbeta stimulus
Parent terms: is a cellular response to growth factor stimulus; is a response to transforming growth factor beta
Child terms with annotated genes: transforming growth factor beta receptor signaling pathway (39)
